GO term: ATP-dependent activity, acting on DNA
Species: Dictyostelium discoideum
Database: Gene Ontology annotations
Description: Catalytic activity that acts to modify DNA, driven by ATP hydrolysis.
Identifier: GO:0008094
Synonyms: adenosinetriphosphatase (DNA-dependent); ATPase activity, acting on DNA; ATPase, acting on DNA; DNA dependent ATPase activity; DNA-dependent adenosinetriphosphatase activity; DNA-dependent ATPase activity
Parent terms: is a catalytic activity, acting on DNA; is a ATP-dependent activity
Child terms with annotated genes: DNA helicase activity (35); DNA clamp loader activity (5); DNA topoisomerase type II (double strand cut, ATP-hydrolyzing) activity (2); DNA translocase activity (3); DNA/RNA helicase activity (1); ATP-dependent DNA/DNA annealing activity (2); ATP-dependent chromatin remodeler activity (10); ATP-dependent DNA damage sensor activity (16)
Aspect: molecular function
Evidence codes: IBA biological aspect of ancestor; IEA electronic annotation; ISS sequence or structural similarity

Genes annotated directly (4):
- DDB_G0273139 (hypothetical protein): enables, IEA; IBA
- DDB_G0273611 (hypothetical protein): enables, IEA; IBA
- ercc6 (CHR group protein): enables, ISS
- rad18 (C3HC4-type zinc finger-containing protein): enables, ISS

Genes annotated directly: enables, IBA (7):
xrcc3, DDB_G0282115, DDB_G0273053, DDB_G0285287, DDB_G0272082, DDB_G0274075, helE

Genes annotated directly: enables, IEA (4):
rvb1, recA, rvb2, rfc3

Further genes annotated to more specific terms (63):
DDB_G0288209, ku80, msh2, pif1, rfc1, DDB_G0272158, ascc3, top2mt, DDB_G0274965, rad54b, DDB_G0284689, rfc5, DG1080, DDB_G0274901, mlh1, blm, DDB_G0272384, pms1, rad54, mcm8, DDB_G0274841, DDB_G0281521, top2, mcm3, DDB_G0279107,
mlh3, DDB_G0280913, msh3, msh6, mcm4, mcm6, mcm2, DDB_G0288873, gins2, mcm5, DDB_G0268288, wrn, BRIP1, ku70, DDB_G0284171, DDB_G0271732, DDB_G0267556, DDB_G0285205, rfc4, mcm9, DDB_G0268430, DDB_G0280705, repD, msh1, msh5,
ddx1, DDB_G0271052, isw, DDB_G0293212, upf1, DDB_G0284507, repB, DDB_G0274777, rfc2, msh4, DDB_G0293120, DDB_G0293012, mcm7
